Organism: Rattus norvegicus
Source: Alliance of Genome Resources disease annotations
Evidence codes: IEA electronic annotation

Associated genes (1):
- Tprn (taperin): implicated via orthology, IEA based on TPRN (Hsa), Tprn (Mmu)

Disease: autosomal recessive nonsyndromic deafness 79
An autosomal recessive nonsyndromic deafness that is characterized by prelingual onset with severe to profound, stable hearing loss and has material basis in mutation in the TPRN gene on chromosome 9q34.
Identifier: DOID:0110526
Synonyms: autosomal recessive deafness 79; autosomal recessive nonsyndromic hearing loss 79; DFNB79; TPRN-related condition
Parent terms: is a autosomal recessive nonsyndromic deafness
